Organism: Caenorhabditis elegans
Source: Alliance of Genome Resources curated wild-type expression

Genes expressed here (4):
- egl-17 (uncharacterized protein): (Nematoda Life Stage, in situ reporter) PMID:12710960
- zmp-1 (Matrix metalloproteinase-A): (Nematoda Life Stage, in situ reporter) PMID:11060231
- nhr-57 (Nuclear hormone receptor family member nhr-57): (Nematoda Life Stage, in situ reporter) PMID:31126994
- lag-2 (Protein lag-2): (Nematoda Life Stage, in situ reporter) PMID:21596897

Structure: P6.paal
Left daughter cell of P6.paa, fuses into hermaphrodite vulE syncytium.
Identifier: WBbt:0004456
Parent terms: is a vulval syncytia precursor
